Gene list: HP_ABNORMAL_CSF_AMINO_ACID_CONCENTRATION
Species: Homo sapiens
Database: MSigDB 2026.2.Hs, Human Phenotype Ontology
Description: Abnormal CSF amino acid concentration. Any deviation from the normal concentration of amino acids in the cerebrospinal fluid. [PMID:715764]
Exact source: HP:0500184

Members (27):
- GLUL (glutamate-ammonia ligase)
- DLAT (dihydrolipoamide S-acetyltransferase)
- PDHX (pyruvate dehydrogenase complex component X)
- BCKDK (branched chain keto acid dehydrogenase kinase)
- GCH1 (GTP cyclohydrolase 1)
- DLD (dihydrolipoamide dehydrogenase)
- COXFA4 (cytochrome c oxidase associated subunit FA4)
- NADK2 (NAD kinase 2, mitochondrial)
- PET117 (PET117 cytochrome c oxidase chaperone)
- ISCA2 (iron-sulfur cluster assembly 2)
- AASS (aminoadipate-semialdehyde synthase)
- LONP1 (lon peptidase 1, mitochondrial)
- GLYCTK (glycerate kinase)
- GLRX5 (glutaredoxin 5)
- AMT (aminomethyltransferase)
- BOLA3 (bolA family member 3)
- PIGA (phosphatidylinositol glycan anchor biosynthesis class A)
- PSAT1 (phosphoserine aminotransferase 1)
- PDHA1 (pyruvate dehydrogenase E1 subunit alpha 1)
- IBA57 (iron-sulfur cluster assembly factor IBA57)
- ADK (adenosine kinase)
- PEX12 (peroxisomal biogenesis factor 12)
- GCSH (glycine cleavage system protein H)
- DNM1L (dynamin 1L)
- NFU1 (NFU1 iron-sulfur cluster scaffold)
- MECP2 (methyl-CpG binding protein 2)
- ASL (argininosuccinate lyase)
